Organism: Homo sapiens
Source: ChEA3 tissue library, all tissues
Content: genes co-expressed with the factor in samples of this tissue

Co-expressed genes (300):
SLAMF7, ICAM1, IL27, IL1RN, CD40, EHD1, TRAF1, NIPAL4, MMP19, ADORA2A, NEURL3, CTXN2, ACOD1, SPHK1, TNIP1, CD274, IL10, MSC, ISG15, SLAMF1, SLC2A6, LILRB4, CCL3L3, AMPD3, NINJ1,
FOLR2, LILRB2, DHX58, FFAR3, RNF19B, TNFRSF1B, RASL11A, CCRL2, SOCS1, SOCS3, PLAUR, GPR84, CCL3, CCR5, PFKFB3, OASL, IER3, SIGLEC1, BATF, TNF, CFAP299, EPOP, NFKBIE, RNASE1, NFKB2,
TMEM255A, BCL3, LILRB1, TRIP10, TNIP3, CTSZ, ZC3H12A, SQOR, KMO, SOD2, SRC, C1QA, LILRB5, IL15RA, GPR132, COXFA4L3, GPR31, TNFAIP2, RAB7B, GRAMD1A, LILRA3, TNFSF9, IDO1, GADD45G, IL1B,
GPR42, MMP9, FTL, TXN, SLC15A3, TMEM229A, RELB, CD83, ABTB2, KCNN4, FCAMR, CD80, METRNL, CTD-2192J16.22, PTGIR, DUSP5, TICAM1, ISG20, DRAM1, TYMP, RP11-471L13.3, NPC2, ADRA2B, PILRA, TSPAN33,
FLVCR2, SLC43A2, CD68, PLEKHO1, CYP27B1, LACTB, IRAK2, LLPH, NFKB1, CXCL3, RP11-12A2.1, TNFAIP8, EEF1DP7, INSIG1, LGMN, STAT5A, BCL2A1, RP11-730A19.7, GBP1, CRLF2, PIM3, TSLP, BATF2, CASP5, PTGS2,
EMILIN2, STAB1, TMEM51, SPSB1, PTPN1, GRN, CREG1, FTH1, RSAD2, SEMA6B, CLCF1, OSCAR, WI2-1896O14.1, IFI35, CDKN1A, FCGRT, CHMP4B, IL18BP, TOM1, GPR137B, TYROBP, CXCL11, PKD2L1, IRF5, SLC18A3,
IL10RA, NR1H3, C1QC, MRPL50P2, FNIP2, IFIH1, PML, PNMA6B, CSF3, CMPK2, CTSB, NECTIN2, CFAP99, IRF7, PIK3R5, IL6, TPRA1, SLC25A28, ACP5, P2RX7, SLC43A3, GADD45B, CEBPB, P2RY6, DUSP2,
XXBAC-BPG541D20.6, TUBA1C, HELZ2, IFIT3, APOL3, PTX3, GM2A, ADPRH, CXCL8, OGFR, IL4I1, MOB3C, LAMP3, PLA2G7, CD163, SERPINB2, MAN2B1, TMEM106A, APOL2, ABCD1, RP4-566D2.1, SBNO2, PARP12, HLX, ADA,
DTX2, CCT8P1, HNRNPA1P16, FUCA1, GBP2, PDGFB, CHST7, MX2, GCH1, CXCL2, CCL19, ARHGEF10L, IFNB1, UNC93B1, PSAP, HCK, PDCD1LG2, XXBAC-BPG116M5.17, CTSL, DOT1L, VAV1, ATF5, SGPP2, PPIF, ZMYND15,
STX4, ARID5A, USP12, IFI30, MCOLN2, MAP2K3, LITAF, TECTB, AC013444.1, LAP3, CD163L1, MAPKAPK2, P2RX4, ATF3, CD4, RIPK1, SIGLEC9, ARHGAP31, HAPLN3, RP11-443P15.2, TM4SF19-DYNLT2B, RGL1, RASSF4, ETV7, ADGRE2,
ZNRF2, B4GALT5, CH507-9B2.1, LY96, CXCL16, EPSTI1, TREM2, SLC49A3, USP18, XXBAC-BCX360G3.2, XXBAC-BPG554J19.2, TRIM25, VMO1, CAPG, PSTPIP2, KCNK13, IFNGR2, FCER1G, OSGIN1, CST3, PIK3AP1, MREG, SAMSN1, IL19, CYP7B1,
TFEC, CCR7, EBI3, SUMO2P10, IFIT2, ADA2, ANKRD22, ELL, HERC6, GRINA, TLR2, MB21D2, GSDME, CCL3L1, CYRIA, LGALS9, ACSL1, TMEM150B, SIRPA, CTSD, LILRA6, PLD3, ETV3, MAP3K8, VSIG4

Transcription factor: ETV3L (ETS variant transcription factor 3 like)
